Organism: Homo sapiens
Source: ChEA3 tissue library, cervix
Content: genes co-expressed with the factor in samples of this tissue

Co-expressed genes (300):
FBXL15, ZNF598, REPIN1, MRPL38, MLST8, NR2F6, DCAF15, MAP3K10, CASKIN2, SLC25A39, ATG4D, AMH, GCAT, ADAT3, TRMT1, TMEM259, TRIP6, ABTB2, CACTIN, MNX1, NPRL3, ABCD1, ADM5, ZGLP1, TMEM161A,
IRF2BP1, CCNO, METTL26, UBALD1, DDA1, ABHD8, PDE6G, AKT1S1, ZNF628, CDC42EP1, SLC25A22, NCLN, PYCR1, COMTD1, ADAMTSL5, XAB2, TRABD, ACD, PNPLA2, REXO1, ZC3H3, ANKRD13B, TMEM132A, NSMF, DUS3L,
INPP5E, GALK1, SHARPIN, KREMEN2, GPS1, HYAL3, STRA13, POLRMT, TRIM47, FAM222A, MPND, PGP, CTU2, MCAT, ICAM5, MRPS12, MAPK7, SIRT7, FAM174C, SSBP4, TMUB1, GRIN1, RHBDL1, PRR7, ST6GALNAC4,
KMT5C, CBX2, AXIN1, STRN4, PCSK4, MAP2K7, EPOP, RPUSD1, ASPNAT, TBL3, YIF1B, SELENOO, CYBA, CDR2L, PAQR4, CBX4, TEAD4, UNC119, DDX54, IFRD2, FBXL16, DCXR, LONP1, RHOT2, MPV17L2,
BGLAP, MAP1S, TSPAN4, EGFL7, DECR2, NDOR1, SCYL1, TNK1, NDUFAF3, DXO, CKB, STX10, LDHD, RHBDD2, CDC34, PELP1, NECAB3, SF3A2, CITED4, ALG3, NDUFA11, PLPPR2, TSR3, FIZ1, PPAN,
TMEM115, DHX30, FSTL3, HPS6, C19orf73, RAB11FIP3, CBS, TIMM13, YDJC, PCGF2, CCDC61, PRR14, RP11-5A19.5, SLC25A10, SCAND1, CLDND2, ANKRD9, MEIOSIN, CAPN15, MRPL23, ZNF653, MRPL4, AUP1, BRAT1, NLRX1,
FZD9, SLC2A4RG, SAP25, DEAF1, TSEN54, SLC52A2, RNF126, TCEA2, SETD1A, VARS1, PPP1R35, INO80E, CBX8, RFNG, METRN, BAX, FZD2, SOX12, FASTK, SLC2A8, DUSP8, WDR18, PNKP, CSNK1G2, PTOV1,
B4GALT2, PUF60, PWWP2B, RP1-169K13.3, RNF44, CCDC137, EFNA2, UNK, DPP7, SOX18, GORASP1, NR1H2, TIMM44, MADCAM1, SLC10A3, NAA80, CLUH, SLC38A10, FBXL6, CLIC3, PKN3, PUSL1, PTBP1, TAF1C, PTGES2,
BBLN, HCFC1, HSF1, GAS2L1, DVL1, GTPBP3, ZNF668, ZNF296, RTN4R, MIF, RPAP1, FHOD1, LIME1, ANO8, NMRAL1, C1orf35, SPSB3, CTU1, SCAP, BRPF1, TMEM160, FRS3, EMC6, GPR137, HYAL2,
MLF2, MED25, THOP1, SIX5, NICOL1, GNB1L, CALY, PTPN23, PRR25, ZNF524, NT5C, FOXO6, AAAS, ROGDI, CAMSAP3, TJAP1, ZNF837, TLX3, USP21, HSD17B1P1, PDF, ACADS, DAGLA, DAZAP1, TEDC2,
RP11-80H5.5, GATA2, MMP15, WBP2, NME3, PRICKLE3, NOC4L, RAC3, RAVER1, ZNF579, RASSF7, BCL2L12, ATXN7L2, ZDHHC8, EXOSC4, UBE2O, CCDC154, FCHO1, THEM6, FBRSL1, ERF, FSCN2, BORCS6, ATP13A1, IDH3G,
AGAP3, MPG, C6orf136, GRIN2D, LRFN4, FLYWCH1, MIIP, DUS1L, RAB40C, MRPS34, GJD3, PLEKHH3, NAPRT, SLC4A2, CAMK2N2, ZC3H18, SCRN2, ETV2, SMAD6, FOXL2, TARBP2, E4F1, TUFM, GRINA, THAP7

Transcription factor: ZNF213 (zinc finger protein 213)
